Organism: Mus musculus
Source: miEAA, miRPathDB GO Biological process mature

microRNAs (7):
- mmu-miR-135a-5p
- mmu-miR-135b-5p
- mmu-miR-151-3p
- mmu-miR-1a-3p
- mmu-miR-206-3p
- mmu-miR-378b
- mmu-miR-615-5p

microRNA set: amide transport
